# MYCN (MYCN proto-oncogene, bHLH transcription factor)

Organism: Homo sapiens
Source: ChEA3 tissue library, prostate
Content: genes co-expressed with the factor in samples of this tissue

Co-expressed genes (300):
ACTG1P22, DAZ1, DMRTB1, SMTNL2, H1-9P, HMX2, NOXO1, DGKI, DAZ2, C7orf33, TNFSF8, PLA2G4A, RBM38, LIN28B, RCOR2, PSD2, TMPRSS5, MFNG, SOX2, RSPO4, ACTL8, HOXA4, PIK3R5, ISM2, PDCL2,
HOXC11, POU2F3, ESX1, C6orf15, OLIG2, HMX3, CENPV, RP11-330H6.5, HEPACAM2, MIR9-1HG, POU2AF2, RP11-529A4.12, APOBEC1, NUS1P2, NMU, SPIB, OLIG1, CORO2B, RGS21, COL9A3, CLPSL2, TUBB2B, TSPAN12, CTD-2545M3.6, IGHV5-78,
ARHGEF19, LZTS1, KCNB2, NRTN, USP41P, SH2D6, ATP2A3, BMX, RGS13, SAP25, GFI1B, TMEM108, OLFM3, AVPR2, IL17RB, MSRB1P1, HOXA2, INSM1, MATK, TLX3, HOXC10, CYP3A7, DPYSL5, IRAG2, PLEKHJ1,
RP11-345F18.1, HLA-DPB2, MYBPC2, FADS2B, AVIL, OVOL3, CNR1, ATP6V1B1, AC006539.2, GUCA1A, TTYH1, HCK, GRB14, TAMALIN, HOXC5, TRPM5, CNPY1, GPC2, ARHGAP4, GNG13, OGDHL, FMO1, CNTN6, ASCL2, REC8,
DAZ4, RP11-546B8.6, KCNIP4, FOXI1, NCF4, RP11-358N4.3, TRIM53AP, HPDL, LANCL3, VMA22, KCNJ4, ATP6V0A4, DMRT2, ATP6V1C2, AGRP, SCN3A, AC018641.7, CALHM1, HTR3E, PLSCR5, ALOX5, ATP6V1G3, ALKAL1, PCBP4, FRMD7,
SBK2, RP11-83M16.4, UBE2QL1, SOSTDC1, ASCL4, SERPINF2, OR13A1, ALLC, BRINP2, IGKV3D-7, UBTFL1, ADAMTS18, SLC5A6, RP5-831C21.1, PLCB2, GNAT3, PRSS29P, ATP6V0D2, GPRC6A, KIT, TAS1R3, OR5G3, ARL9, STK11IP, RP11-451F20.1,
LIMD2, RP11-540B6.2, SULT4A1, CIMIP2C, TMEM198, NEUROG1, WNT6, CSK, CPB1, ABCB9, ZNF804A, HSPA2, PDE2A, OLIG3, NHLH2, CHAT, MRPS9, DPYSL3, FANCL, DRD5, TLX1, DRD5P1, BIK, RPIA, UCP2,
DRD5P2, RP11-109N23.6, SERTAD4, IMP4, IGLV7-35, HOXA3, ADGRF3, CCNP, KRTAP5-8, CORO1A, SCN5A, TRIM43CP, RP11-420K14.2, CLDN6, DGKZ, BAX, RP11-313C15.2, VAX2, COL2A1, PYY, GCK, CRB3P1, ORMDL1, CH17-13I23.2, RP11-420O16.2,
BNIP5, RP9P, TLR9, PROM1, OR7E83P, YWHABP1, C1orf198, MT3, IGSF9, RP5-1187M17.10, CORO7, RP13-512J5.1, EFHD1, STAC3, AC090945.1, PJVK, IP6K2, NAB1, FBN3, TUBA1A, GAS7, INTS6L, AC110615.1, DUSP23, RP11-364B14.3,
HOXC4, SYK, KIF9, IGHVII-60-1, MAP10, NKAIN1P1, LOC102724560, HPGDS, RP11-111H13.1, PCDH8P1, XXCOS-LUCA11.5, SNRPE, CASP6, RRP9, B9D2, RP11-746P2.3, SRSF7, TRIM49, CLN6, LYPD1, NDUFAF4P3, PLD6, AL513523.1, AL513523.2, ZFTA,
DCLK3, CCL25, AC006011.4, RP11-488L18.3, ARHGEF33, RP11-540B6.3, TMEM169, ECEL1, XCL1, TCAM1P, RP11-724O16.1, TTC32, CLEC4F, STK32A, CLDN22, SVOPL, CAPN10, SAXO5, ANKRD53, OR7E91P, ESPNL, ZBTB12, TOMM40, SNX25P1, AC090958.5,
DYDC2, UCN, AC097359.2, SNORC, RFX8, HOXD3, RP11-118B18.3, POU4F1, TUBA5P, FMO3, SPSB4, CCDC12, HOXD4, MRPS21, CLEC17A, RP11-694I15.7, ABCG5, KERA, HOXD1, CAMKMT, LSM7, GPR55, HES6, ACMSD, LYG1
